Organism: Rattus norvegicus
Source: Rat Genome Database disease ontology annotations
Evidence codes: ISO sequence orthology

Genes annotated directly (1):
- Gls (glutaminase): ISO from OMIM; ISO from ClinVar PMID:25741868

Disease: CASGID syndrome
A syndrome characterized by an elevated glutamate to glutamine ratio and impaired intellectual development with the variable features of infantile cataract, skin abnormalities, seizures, and progressive spastic quadriplegia that has material basis in heterozygous mutation in the GLS gene, which encodes glutaminase, on chromosome 2q32.
Identifier: DOID:0061156
Synonyms: CASGID; infantile cataract, skin abnormalities, glutamate excess, and impaired intellectual development
Parent terms: is a autosomal dominant disease; is a intellectual disability; is a syndrome; is a cataract; is a Skin Abnormalities; is a amino acid metabolic disorder
